Organism: Xenopus tropicalis
Source: Gene Ontology annotations
Aspect: biological process
Evidence codes: IBA biological aspect of ancestor

Genes annotated directly (2):
- nudt12 (nudix hydrolase 12): involved in, IBA
- nudt17 (nudix hydrolase 17): involved in, IBA

GO term: NADP+ catabolic process
The chemical reactions and pathways resulting in the breakdown of nicotinamide adenine dinucleotide phosphate (NADP+), a coenzyme that interconverts with its reduced form, NADPH, in many redox and biosynthetic reactions.
Identifier: GO:0006742
Synonyms: NADP (oxidized) catabolic process; NADP (oxidized) catabolism; NADP (reduced) catabolic process; NADP (reduced) catabolism; NADP breakdown; NADP catabolic process
Parent terms: is a purine nucleotide catabolic process; is a NADP+ metabolic process; is a pyridine nucleotide catabolic process
